# negative regulation of ethylene-activated signaling pathway

Organism: Arabidopsis thaliana
Source: Gene Ontology annotations
Aspect: biological process
Evidence codes: IEA electronic annotation; IGI genetic interaction; IMP mutant phenotype; TAS traceable author statement

Any process that stops or prevents ethylene (ethene) signal transduction.

Genes annotated directly (21):
- PLS (polari): involved in, IMP PMID:17138700
- PAD4 (alpha/beta-Hydrolases superfamily protein): involved in, IGI with MPK4 PMID:16813576
- CTR1 (Protein kinase superfamily protein): acts upstream of or within, TAS PMID:12535337; TAS PMID:12821658; TAS PMID:8431946; TAS PMID:9560288
- ERS1 (ethylene response sensor 1): acts upstream of or within, TAS PMID:7569898 | involved in, IEA
- ERF3 (ethylene responsive element binding factor 3): acts upstream of or within, TAS PMID:10715325
- AT4G16535 (leukocyte receptor cluster-like protein): involved in, IGI with ETR1, EIN3 PMID:35552406
- RTE1 (protein REVERSION-TO-ETHYLENE SENSITIVITY-like protein (DUF778)): acts upstream of or within, IMP PMID:16682642; IGI with ETR1 PMID:17644624 | involved in, IGI with ETR1 PMID:19369589
- ETO1 (tetratricopeptide repeat (TPR)-containing protein): involved in, IEA
- SAB (HYPERSENSITIVE TO PI STARVATION 4): involved in, IMP PMID:22615140
- EBF2 (EIN3-binding F box protein 2): acts upstream of or within, TAS PMID:14675532 | involved in, IEA
- EOL2 (ETO1-like 2): involved in, IEA
- ERS2 (ethylene response sensor 2): acts upstream of or within, TAS PMID:7569898 | involved in, IEA
- EIN4 (Signal transduction histidine kinase, hybrid-type, ethylene sensor): acts upstream of or within, TAS PMID:9695954; TAS PMID:9707532 | involved in, IEA
- ERF4 (ethylene responsive element binding factor 4): acts upstream of or within, TAS PMID:10715325
- EOL1 (ETO1-like 1): involved in, IEA
- ETR1 (Signal transduction histidine kinase, hybrid-type, ethylene sensor): acts upstream of or within, TAS PMID:11916973; TAS PMID:11950991; TAS PMID:12177468; TAS PMID:12481081; 6 more | involved in, IEA
- ETR2 (Signal transduction histidine kinase, hybrid-type, ethylene sensor): acts upstream of or within, TAS PMID:9576967 | involved in, IEA
- EBF1 (EIN3-binding F box protein 1): acts upstream of or within, TAS PMID:14675533 | involved in, IEA
- HK5 (histidine kinase 5): involved in, IMP PMID:17202180
- MYB29 (myb domain protein 29): acts upstream of or within, IMP PMID:28167700
- PIN6 (Auxin efflux carrier family protein): involved in, IMP PMID:23922907

Identifier: GO:0010105
Synonyms: down regulation of ethylene mediated signaling pathway; down-regulation of ethylene mediated signaling pathway; downregulation of ethylene mediated signaling pathway; negative regulation of ethene mediated signaling pathway; negative regulation of ethene mediated signalling pathway; negative regulation of ethylene mediated signalling pathway
Parent terms: is a regulation of ethylene-activated signaling pathway; is a negative regulation of phosphorelay signal transduction system
Regulates: negatively regulates ethylene-activated signaling pathway
